# HP_FOLLICULITIS

Organism: Homo sapiens
Source: MSigDB 2026.2.Hs, Human Phenotype Ontology

Folliculitis. Inflammatory cells within the wall and ostia of the hair follicle, creating a follicular-based pustule. []

Members (13):
GJB6, GJB2, KRT6B, COPZ1, IVNS1ABP, XIAP, KRT17, LRP1, IL17RA, IL10RB, IL10RA, MBTPS2, SAT1

Exact source: HP:0025084
